Organism: Candida albicans SC5314
Source: Gene Ontology annotations
Aspect: biological process
Evidence codes: IEA electronic annotation

Genes annotated directly (1):
- CAALFM_C400460CA (translocase): acts upstream of or within, IEA

Further genes annotated to more specific terms (3):
- CDC28 (cyclin-dependent serine/threonine-protein kinase)
- CAALFM_C109910CA (uncharacterized protein)
- CAALFM_C109610WA (uncharacterized protein)

GO term: negative regulation of proteasomal ubiquitin-dependent protein catabolic process
Any process that stops, prevents, or reduces the frequency, rate or extent of the breakdown of a protein or peptide by hydrolysis of its peptide bonds, initiated by the covalent attachment of ubiquitin, and mediated by the proteasome.
Identifier: GO:0032435
Synonyms: down regulation of proteasomal ubiquitin-dependent protein catabolic process; down-regulation of proteasomal ubiquitin-dependent protein catabolic process; downregulation of proteasomal ubiquitin-dependent protein catabolic process
Parent terms: is a regulation of proteasomal ubiquitin-dependent protein catabolic process; is a negative regulation of proteasomal protein catabolic process; is a negative regulation of ubiquitin-dependent protein catabolic process
Regulates: negatively regulates proteasome-mediated ubiquitin-dependent protein catabolic process
Child terms with annotated genes: negative regulation of SCF-dependent proteasomal ubiquitin-dependent catabolic process (2); negative regulation of anaphase-promoting complex-dependent catabolic process (1)
